# chewing

Organism: Homo sapiens
Source: Harmonizome dataset GeneRIF Biological Term Annotations
Set type: biological term
Association: gene-biological term associations from literature-supported statements describing functions of genes
Measurement: association by literature curation

The process of biting and mashing food with the teeth prior to swallowing. (Gene Ontology, GO_0071626)

Genes (17):
CYP2D6, CDKN2B, CYP1B1, NAT2, ICAM1, COMT, OGG1, GSTM1, EPHX1, PCNA, PTGS2, TP53, CDKN2A, XRCC3, CYP1A1, SULT1A1, GC
